Medial pretectal area
Mus musculus, Enrichr library Allen Brain Atlas

Set type: genes expressed above or below the brain average in a brain structure
Resource: http://www.brain-map.org/

Up-regulated or higher (301):
1700024G13Rik, Abcc4, Abcg2, Adgrf5, Agbl3, Ak7, Akap14, Akna, Akr7a5, Ankrd23, Ankrd44, Ano1, Anxa2, Aqp4, Armc3, Arv1, As3mt, Axin2, Banf2, Bdh2, C11ORF88, C15ORF26, C17ORF89, C1ORF189, C1ORF192,
C20ORF96, C21ORF62, C22ORF23, C2ORF50, C2ORF61, C2ORF81, C9ORF117, C9ORF9, Ca9, Cacfd1, Capsl, Ca3, Ccdc13, Ccdc180, Ccl17, Ccl24, Ccl25, Ccr8, Cd109, Cd63, Cdc42bpg, Cdh20, Cdhr4, Cfap100, Cfap52,
Cga, Chaf1b, Chchd4, Chek2, Chrna3, Chrnb3, CLEC18B, Cnmd, Col5a3, Colec10, Creld2, Crx, Crygd, Csrp2, Ctdsp1, Ctnna3, Ctrl, Ctsc, Cxcr1, CXORF23, Dalrd3, Dbi, Dctn4, Ddo, Dhrs9,
Dlec1, Dnai3, Dnai4, Dnajb13, Dnajc3, Dnali1, Dnase1, Dpp4, Drc2, Dsg4, Dsp, Dynlrb2, Dynlt4, Eapp, Eef2kmt, Efhc1, Enkur, Erich6b, Fabp7, Fads1, Fads2, Fhad1, Foxj1, Frmpd2, Ftmt,
Fxyd3, Fzd6, Galm, Gja4, Gjd4, Gk5, Gnat2, Got1l1, Gp1bb, Gpr151, Gpr179, Gpr55, Gprc5a, Haus1, Heatr6, Hgd, Hif3a, Hipk1, Hk2, Hmcn1, Htr4, Id1, Ifitm3, Ift122, Ift81,
Il4i1, Il4ra, Ildr1, Inhbe, Inmt, Insl6, Iqcg, Iqub, Itga4, Jpt2, Kctd8, Kif13a, Kif27, Kif9, Kiss1r, Klhl8, Klk14, Klrb1, Kremen1, Krt17, Lctl, Lefty2, Lfng, Lman1l, Lratd2,
Lrrc18, Lrrc3b, Lrrc46, Ly6g5b, Lyst, Meig1, Mgat4c, MGC50722, Mlf1, Mmgt1, Mpp4, Mr1, Mro, Ms4a8a, Msx1, Mtnr1b, Musk, Mycbp, Mynn, Myo1h, Mzt1, Necab3, Nfkb2, Nlrc5, Nlrp9b,
Noxo1, Npr1, Npr2, Nptx2, Nr0b1, Nr1h4, Odad1, Odad2, Odad4, Id3, Or6n1, Otx2, Padi2, Papss2, Parp10, Pax3, Pax6, Pcdhgb6, Pcdhgb7, Pcgf5, Pde6c, Pdia2, Pdia4, Pef1, Pkd2l2,
Pkib, Pla2g4f, Plcb2, Plekhb1, Pltp, Plxnb2, Pnma5, Ppil6, Ppwd1, Prdx6, Prkcq, Prrc2a, Ptpdc1, Rassf1, Rassf9, Rbpms, Riiad1, Ripk4, Rras, Rsbn1l, Rwdd3, Samd11, Saxo2, Saxo6, Sdc2,
Serp1, Serpinf2, Rfc1, Slc25a18, Slc25a41, Slc25a42, Slc39a11, Slc67a1, Slc7a11, Slf1, Smad5, Sntb1, Sorbs3, Spaca7, Spag6, Spag8, Spdef, Spef2, Spp2, Sspo, St18, Stk32b, Stk33, Stoml3, Stxbp4,
Sulf1, Susd2, Syk, Tac2, Taf4b, Tbc1d16, Tcf7l2, Tdrd1, Tekt1, Tekt4, Tex9, Tlcd2, Tlr9, Tm4sf1, Tmed1, Tmem176b, Tmem179b, Tmem229a, Tnni3, Trim8, Tst, Ttc16, Ttc29, Ttc4, Ttll6,
Ttll8, Ttll9, Txnip, Tymp, Ubxn10, Ugt2a1, Ugt2a2, UGT2B7, Ugt3a1, Ulk4, Ush2a, Usp53, Vim, Vwa3a, Wdr27, Wfikkn2, Wrn, Wwtr1, Xkr8, Zbbx, Zfp467, Zfp689, Zfp879, Zkscan17, ZNF384,
Znrf4

Down-regulated or lower (300):
Apba2, C1ORF68, Mrpl12, Sstr3, Vps72, Ranbp3, Oxtr, Rrp12, Ctf1, Slc16a14, Fbxo2, Plekha1, Pxn, Arhgef2, Exosc6, Znhit1, Pakap, Rnd3, Ugp2, Aoc3, Coq5, Eif2b4, Ppm1j, Pcdhb12, Nudt9,
Pcdhac2, Dmrt1, Fndc7, Wdr11, C2ORF47, Tex10, Trmt5, Ppm1k, Rmnd1, Tmem128, Pdcl, Rexo2, E2f4, Proz, Nmrk1, Fgf9, Eif4a3, Htra1, Ccdc22, Tmem140, CYP2F1, C3ORF38, C2ORF72, Fastkd5, Slc25a22,
Muc13, Mtf1, Ankrd16, Eef1akmt1, Tlx3, Sost, Nqo2, Negr1, Rax, Scn4a, Evx2, C1qtnf12, Kif3a, Tnn, Nasp, Kdg4, Gpx6, Prkci, Eloa, Cd1d1, Pdcd11, Tnfrsf12a, Asgr1, B3gnt8, Cry2,
Evc2, Atg16l1, ZNF613, Cdyl, Zik1, Ppp1r9b, Zfp112, Lrfn4, Igf2bp3, Col4a2, Unc119b, C21ORF59, Sdf2l1, Pde10a, Tceal9, Kcne5, Gtf2f2, Adamtsl3, Ndufv3, Hsd17b13, Txn1, St8sia5, Tle6, Kifc1, Gabrp,
Rpp14, Cib3, Trib2, Odf2l, Sfrp2, Gan, Ppl, Bid, Nog, Cby3, Kin, Stn1, Iapp, Ctnnal1, Trpm2, Metrnl, Sema4f, Il27, Rabgef1, Cd8b1, Cep350, Rad54l, Six1, G0s2, Polr3gl,
Gsdma, Crh, Zc3hc1, Dvl2, Rarres1, Nipbl, Polr3a, Polr3c, Cltb, Arhgef9, Homer3, Ipo13, Sbno1, Klhl4, Sh3bp5l, Far2, C1qbp, Dmbx1, Il7, Csf3, Ripk2, Grm8, Tipin, Gdf7, Os9,
Smcr8, Rph3a, Slc35b2, Cant1, Hspa14, Trim54, Gstm5, Fam162a, Mei1, Oaz2, Hdlbp, Rusc1, Slc35f4, Mrps18b, Acads, Utp6, Lrrc49, Pcdha12, Lsm4, Lgals2, Kcnh5, Lcmt1, Coro2a, Kcna3, Gpatch3,
Crispld2, Angptl2, Ankrd49, Mrpl45, Vcpip1, Tbx15, Parp14, Cckar, Agtr1a, Gpt, Cox11, Itgb3, Msx2, Tmem147, St6galnac6, Akap6, Nfasc, Jrk, Clip4, Fam199x, Rgs19, Aurka, Slc17a5, Hacd1, Gsto1,
Bmal2, Zfp750, Tmc2, Bckdk, Gnmt, Lrrc26, Rps6kl1, Nsun5, Trappc1, Cth, Abcd4, COMMD3-BMI1, Phrf1, Mrps12, Ap4b1, Niban1, Aplf, Zfp143, Procr, Hoxc11, Glis1, Timm50, Snrnp27, Apom, Bax,
Kash5, Ppp2ca, Cdc34, Hif1a, Tfb1m, Dexi, Ccdc14, Cops8, Dach1, Nanos2, Snrpb2, Msrb2, Ddx27, Galnt11, Txlna, Zic4, Samd15, Cd302, Naa10, Csrnp1, Pfkfb3, Nr1h3, ZNF184, Usp5, Nxph4,
Vps4a, Micu1, C9ORF16, C8ORF33, C5ORF22, Dffa, Dpf2, Thg1l, Myo5b, Dhcr7, Alpk2, Fgf20, Agrp, Slc16a8, Gtf2h2, Csrnp2, P2rx4, Cxcl16, Eif3b, Fkbp8, Gfi1b, Tle1, Tut1, Yju2b, Qrich1,
Sertad1, Nuak1, Phtf1, Dus1l, Slc45a1, Usp48, Dnmbp, Saa1, Pyroxd1, Zfat, Otol1, Ptpn22, Akap3, Hnf1b, Entr1, Usp20, Hcn1, Il17rd, Krt23, Map3k13, Rtn2, Entpd6, P2rx3, C1ORF116, Slc16a6
